Disease: IGF1R-RELATED DISORDER
Species: Homo sapiens
Database: Rat Genome Database disease ontology annotations
Identifier: DOID:9000145
Synonyms: IGF1R-RELATED CONDITION; IGF-I Resistance; INSULIN-LIKE GROWTH FACTOR I RESISTANCE; Somatomedin C, Resistance To; Somatomedin, End-Organ Insensitivity To
Parent terms: is a Growth Disorders; is a Multiple Abnormalities
Evidence codes: EXP inferred from experiment; IAGP association of genotype and phenotype

Genes annotated directly (1):
- IGF1R (insulin like growth factor 1 receptor): EXP from CTD; IAGP from ClinVar; IAGP from OMIM; 8 more
